# acetolactate synthase complex

Organism: Xenopus tropicalis
Source: Gene Ontology annotations
Aspect: cellular component
Evidence codes: IBA biological aspect of ancestor

A dimeric (a large and a small chain) or tetrameric (two large and two small chains) enzyme complex. Catalyzes the formation of acetolactate from pyruvate.

Genes annotated directly (1):
- hacl2 (2-hydroxyacyl-CoA lyase 2): part of, IBA

Identifier: GO:0005948
Synonyms: acetohydroxyacid synthase complex
Parent terms: is a transferase complex; part of cytoplasm
